# hsa-miR-15b-5p

Organism: Homo sapiens
Source: Harmonizome dataset MiRTarBase microRNA Targets
Set type: microRNA
Association: target gene-microRNA associations from low-throughput or high-throughput microRNA targeting studies
Measurement: association by data aggregation

Genes (171):
VOPP1 RPS3A B4GALT1 RECK TAB2 MPHOSPH9 CYP51A1 FASTKD4 SLC1A5 TRAPPC1 DENR MCPH1 STT3B MRPS11 LTAP1 RPS3 AP2M1 UVSSA SYNJ1 NUP210 DNAJC5 KMT2C ITGA6 BTAF1 RANBP10
PPP1CB MYCBP2 MARCKS CYBA ATP6V0E1 BCL2 VPS35 CHPF PRPS1 UBE3B SUPT3H SFT2D1 HNRNPM XKR9 STXBP1 COIL PPT1 FANCC UACA PPTC7 CCNE1 NAA30 CDK4 TCAF2 RBM27
CD44 AMMECR1L AGPAT5 SMAD7 GNL3L DHX37 EIF5B TGOLN2 TARDBP SEPTIN2 TCP1 CLCN6 BRAT1 TM9SF3 QARS TMC7 PPIL2 JAK1 PTBP1 RAB1B NDFIP1 C5orf15 APRT NRIP1 ECHS1
DDX5 FOXK1 VEGFA FADD PPP1CC FGF5 RPS6 EDC4 ETNK1 TMEM43 LRRC41 DSG2 IFIH1 MDH1 HSPA8 PTAR1 RPLP0 URB2 PATJ MESD ZNRF1 AP5S1 TMEM63B VPS13A NPM1
CRK KMT2D MAP2K4 NUP214 TNPO3 FAXC PRDX3 H3C15 PHLDB3 RAE1 PSMD7 NAB1 EIF2AK2 TXLNA LIN28B TANGO6 EEF1A1 HSP90AB1 POU2F1 TERF2 SF3B3 CPOX EIF4A1 CCND1 PGD
AIG1 TPD52 PLSCR4 DHFR ATP2A2 ATOSA MTMR6 FBXO30 CKAP5 MPP1 LZTR1 PXMP2 MAPK1 RNF149 RLIM TSPAN3 ARID2 CHEK1 ZFAND5 SERBP1 AIFM2 PURA WAC HNRNPH3 IFNG
PPIL1 AP4S1 ZNF217 TTC1 QRICH1 NUP160 LSM14A BEX1 SCCPDH BAMBI PIK3C2B DHX30 THRA ZCCHC14 SLC39A14 VDAC2 HNRNPK IFNGR2 AFDN RPL27A CHMP7

Link: http://mirtarbase.mbc.nctu.edu.tw/php/detail.php?mirtid=MIRT000276
